Organism: Homo sapiens
Source: Harmonizome dataset DISEASES Text-mining Gene-Disease Association Evidence Scores
Set type: disease
Association: gene-disease associations from automated text-mining of biomedical literature
Measurement: association by text-mining

Genes (9):
SLC52A3 PTPRN2 MPO XPC PRTN3 MMP3 ACE MBP F5

Gene set: multiple cranial nerve palsy
